Gene list: WDR4
Species: Homo sapiens
Database: Harmonizome dataset Pathway Commons Protein-Protein Interactions
Description: WD repeat domain 4. This gene encodes a member of the WD repeat protein family. WD repeats are minimally conserved regions of approximately 40 amino acids typically bracketed by gly-his and trp-asp (GH-WD), which may facilitate formation of heterotrimeric or multiprotein complexes. Members of this family are involved in a variety of cellular processes, including cell cycle progression, signal transduction, apoptosis, and gene regulation. This gene is excluded as a candidate for a form of nonsyndromic deafness (DFNB10), but is still a candidate for other disorders mapped to 21q22.3 as well as for the development of Down syndrome phenotypes. Alternatively spliced transcript variants have been found for this gene. [provided by RefSeq, May 2012] (NCBI Entrez Gene Database, 10785)
Link: http://www.ncbi.nlm.nih.gov/gene/10785
Set type: interacting protein
Association: protein-protein associations from low-throughput or high-throughput protein-protein interaction data
Measurement: association by data aggregation

Genes (40):
- SAE1 (SUMO1 activating enzyme subunit 1)
- UBE2R2 (ubiquitin conjugating enzyme E2 R2)
- NPLOC4 (NPL4 homolog, ubiquitin recognition factor)
- P3H1 (prolyl 3-hydroxylase 1)
- DPP8 (dipeptidyl peptidase 8)
- PLIN3 (perilipin 3)
- LGR4 (leucine rich repeat containing G protein-coupled receptor 4)
- NRF1 (nuclear respiratory factor 1)
- ELAC2 (elaC ribonuclease Z 2)
- TERF1 (telomeric repeat binding factor 1)
- MAX (MYC associated transcriptional regulator X)
- ASMTL (acetylserotonin O-methyltransferase like)
- DNAJB1 (DnaJ heat shock protein family (Hsp40) member B1)
- UBE2D1 (ubiquitin conjugating enzyme E2 D1)
- TAF1 (TATA-box binding protein associated factor 1)
- TERF2 (telomeric repeat binding factor 2)
- XPO5 (exportin 5)
- ARIH1 (ariadne RBR E3 ubiquitin protein ligase 1)
- DCTPP1 (dCTP pyrophosphatase 1)
- UBC (ubiquitin C)
- ERC1 (ELKS/RAB6-interacting/CAST family member 1)
- PDE12 (phosphodiesterase 12)
- SRP14 (signal recognition particle 14)
- UBP1 (upstream binding protein 1)
- UBQLN2 (ubiquilin 2)
- ADSL (adenylosuccinate lyase)
- HSPBP1 (HSPA (Hsp70) binding protein 1)
- OGT (O-linked N-acetylglucosamine (GlcNAc) transferase)
- ALAD (aminolevulinate dehydratase)
- ERO1A (endoplasmic reticulum oxidoreductase 1 alpha)
- METTL1 (methyltransferase 1, tRNA methylguanosine)
- CUL5 (cullin 5)
- DNAAF10 (dynein axonemal assembly factor 10)
- ACTR2 (actin related protein 2)
- PPME1 (protein phosphatase methylesterase 1)
- KIFBP (kinesin family binding protein)
- DBNL (drebrin like)
- MYC (MYC proto-oncogene, bHLH transcription factor)
- SURF2 (surfeit 2)
- DDX5 (DEAD-box helicase 5)
